Organism: Homo sapiens
Source: Enrichr library BioPlex 2017
Set type: proteins that physically interact with the named protein or belong to its complex
Resource: http://bioplex.hms.harvard.edu/

Genes (13):
- FGF8 (fibroblast growth factor 8)
- H1-4 (H1.4 linker histone, cluster member)
- H1-6 (H1.6 linker histone, cluster member)
- H2AX (H2A.X variant histone)
- MAK16 (MAK16 homolog)
- PPAN (peter pan homolog)
- RPL7 (ribosomal protein L7)
- RPS14 (ribosomal protein S14)
- RPS2 (ribosomal protein S2)
- RPSA (ribosomal protein SA)
- RRS1 (regulator of ribosome synthesis 1)
- ZC3HAV1 (zinc finger CCCH-type containing, antiviral 1)
- ZCRB1 (zinc finger CCHC-type and RNA binding motif containing 1)

Set: KRR1
